DMRTA2 (DMRT like family A2)
Homo sapiens, ChEA3 tissue library, osteoblast

Content: genes co-expressed with the factor in samples of this tissue

Co-expressed genes (299):
RP11-536C10.19, NBEAP3, HLA-DRB5, SPP1, DCDC2, HLA-DRB1, C3orf80, CTD-2287O16.1, RBM22P3, HLA-DRB7, IBSP, CH507-42P11.8, MED15P1, RPS23P8, CD74, ILDR2, RPL36AP6, HLA-DRB8, CATSPERQ, RP11-321E2.13, NF1P6, RP11-803A13.1, MT-ATP6, FERD3L, GAS7,
AL589743.1, INA, CCN6, LOC440461, IQCJ, SH3TC1, MCOLN3, LCNL1, RP11-96J15.2, RP11-34P13.15, AQP1, PLA2G5, LLNLF-173C4.1, MTRNR2L4, MED15P6, VN1R87P, SPRR2D, GLB1L2, RP11-927P21.4, CCDC154, TNFSF18, HLA-DPA1, DNM1P33, AC114755.4, TRIM54,
DUXAP8, RP11-309L24.4, HOXB2, FAM157A, GRAMD4P6, MED15P7, ANKRD30BP1, UPP1, SUMO2P1, RP1-200G19.1, HLA-DRA, ZBTB7C, RP11-206L10.2, MXRA5Y, SPTBN5, GBA1LP, SNX18P26, ITPR3, GJB2, NF1P4, FRG1GP, FADS3, SIRT7, SLC49A3, LRRC37A13P,
CYP4F35P, APOL1, CPSF4, PCSK1N, RP11-440K22.1, GS1-393G12.13, KAAG1, SLC29A1, BMP8B, DUXAP9, FRMD7, RP11-536C10.10, COL10A1, TNFSF4, MT-CO3, LRP5L, RP11-92C4.4, AC004069.1, ULK3, FLVCR2, F2RL1, FRMD5, CYCSP27, RBPJP5, RP5-1168A5.1,
SNORC, IRX3, ARHGAP27, VARS2, RP11-496I2.5, DOK3, DASS-397D15.5, KCP, CPNE7, ENPP5, RPL21P6, MTRNR2L2, CYTH1, MAST2, JAG2, AP5Z1, HLA-DPB1, MAPK8IP3, CLCN7, ACAD8, POMT2, RP11-757O6.6, LIME1, RFX8, P2RX6,
KCNS1, MT-ND4, CNOT7P1, OR7E104P, RP11-182J1.11, RP11-589B3.7, RP11-666A1.4, SPAG17, KLKB1, LA16C-60H5.7, CEMP1, AC255093.2, CR392000.1, RHBDF1, CELSR1, GDF15, HOXA1, CXADRP2, ROBO4, RP11-400G3.3, RP11-690C23.5, RP1-241P17.4, ANO5, HCN3, SYNE4,
VAC14, GBA1, XAF1, MT-CO1, GTF2IP20, EME2, RP11-366M4.15, MRPL48P1, RP11-34P13.16, GSAP, CH17-5A7.1, RFPL4AP3, LGALS3BP, ALS2CL, REC8, ZNF316, NPIPA1, ZNF589, MT-ND2, NBR2, RP11-288E14.2, KHDC4, GTPBP2, ZGLP1, RPSAP11,
FBXW10B, AL355480.4, ARHGAP39, TNK2, MT-ND6, FAM156A, HOXC9, NAT9, AC136352.3, RP11-146E13.5, PABPC1L, AC007064.25, CYCSP42, FABP5P11, AC145212.1, LONRF2P2, OGFOD2, NBPF6, RP11-21C4.4, RP11-291L22.9, MT-ND1, HOXA7, MYL5, TRPV2, MMP11,
RENBP, RFNG, SPPL2B, AC009060.2, HSPA12A, PIP, WASH2P, EGFLAM, RP11-703I16.3, CCDC158, NDST2, NAGLU, WASH6P, SLC25A37, SEC61A2, RP11-429H5.1, RPLP0P11, RPSAP28, ACCS, ZNF365, SEPHS2, HLA-DRB3, RCN1P2, MICALL2, FAM86B3P,
C5AR1, FLYWCH1, NF1P10, FCHSD1, IGHV2-70, LAT, TAMALIN, SLC22A15, SRPK3, OOEP, GET4, RP11-305L7.5, CTD-2350C19.5, AC104076.2, DUX4L28, SUMO1P1, MRNIP, PNKP, MLPH, ABCC3, CDK20, PRCD, HAGHL, CCDC9B, PATL1,
ATXN2L, RBPJP7, MTND6P4, AC093787.1, AC126407.1, CH17-232I21.1, COX6B1P6, HMGN1P5, ISCA1P2, LA16C-2F2.5, MTND5P23, NDUFA12P1, NF1P3, OR2T10, PABPC1P5, PDCD5P1, PRYP1, RP11-136I13.2, RP11-146D12.5, RP11-219H23.1, RP11-345E19.2, RP11-529G21.3, RP11-529P9.1, RP11-65J3.6, RP11-66B24.3,
RP4-724P12.1, SERPINA15P, RP11-846F4.14, INPP5E, RP11-164A6.1, RP11-30K9.7, RP11-955H22.2, INF2, GLB1L3, RP13-104F24.3, DOK7, RP11-1212A22.4, DYNLT4, NLRC5, ABLIM2, DUSP4, DDX11, KRT8P34, AMDHD2, MAMDC4, RP11-75L1.2, AC016582.2, FAM91A3P, IGHV1OR15-2
